Organism: Homo sapiens
Source: ChEA3 tissue library, brain
Content: genes co-expressed with the factor in samples of this tissue

Co-expressed genes (300):
PRRC2A, TMEM132A, APC2, SREBF2, INTS1, CELF3, TTYH3, MAZ, RAI1, EEF2, B4GALNT4, CIC, SBF1, FSCN1, CELSR3, NLGN2, MEGF8, TMEM259, AGRN, ACAP3, PRR12, FASN, ARHGAP33, CLIP2, PRKCSH,
ATN1, LENG8, ATXN2L, PKD1P1, NUMA1, NEURL4, BAG6, LLGL1, GNB1, TSSK5P, DMPK, ZMIZ2, IGLON5, PTPRS, SCAF1, SNRNP70, TNRC18, STRN4, GPSM1, LRRC4B, SLC9A3, TAOK2, ANAPC2, PLXNA1, L1CAM,
AKT1, CADM4, FBXL19, RP11-958N24.1, POLR2A, GDI1, PLCG1, GRIK5, SRRM2, UBA1, NYAP1, U2AF2, MGRN1, PLXNB2, ANO8, CACNG7, GNAS, GPC1, SGSM2, RUSF1, SDC3, PRRC2B, SYNGAP1, ZC3H7B, MIB2,
PODXL2, LMTK3, CIRBP, SHC2, ARFGAP1, ZSWIM8, RALGDS, TNPO2, FADS2, PLXNB1, CELSR2, CNTFR, BTBD2, CAMSAP3, SLC34A3, SPEG, ADGRL1, ADAMTS10, PITPNM1, LRP1, TRIM28, CNOT12, TESK1, DGCR2, SEMA6C,
PRR36, DCHS1, ZNF865, EVI5L, DDR1, ADGRB2, PKN1, PLEC, NRXN2, AP2B1, CCDC78, PLPPR3, CDC42BPB, RAPGEF1, WASH5P, MATCAP1, PPP1R9B, CHD3, CTIF, EVL, FAM219A, DUSP8, NFE2L1, CACNA1H, GIGYF1,
ABCA3, DBN1, MTSS2, BRSK1, SF3A2, SIN3B, IRF2BP1, RP11-1212A22.1, GPRIN1, EFNA2, FZR1, PACS1, HDAC10, GRK2, PSAP, SCRIB, NCOR2, PDZD4, GNB2, DPYSL3, TMEM63B, FAM171A2, MTCL2, GGT7, OBSL1,
ARHGDIA, ARHGEF2, PLD3, MAPK8IP3, FBRS, GRAMD1A, PLPPR2, USP20, USF2, AKAP8L, NISCH, PALM, PTPN23, KIF21B, ZNF512B, KDM5C, SEPTIN3, LDB1, DAB2IP, MAST1, AP2A1, PACS2, KDM6B, IDUA, CCAR2,
CARMIL3, TUBGCP6, NDOR1, TSC2, KCNQ2, ACADVL, RUSC2, WDR6, KIF1A, CICP14, CNIH2, BRSK2, WNK2, NDST1, DDX17, PPFIA3, PCBP4, SUN2, PPP1R12C, MAPK8IP1, ATXN7L3, CARM1, GRIN2D, HIP1R, OGFR,
SELENON, NUCB1, DVL1, GIT1, CAPN1, GANAB, HNRNPL, PIP4K2B, PNPLA6, PHF1, FKBP8, MAST2, SBK1, TBKBP1, SF1, TMEM94, DNAJC5, HDAC5, ZMIZ1, USP5, NRBP2, CEP170B, ZNF358, PPAN-P2RY11, GSK3A,
WDTC1, CIZ1, OLFM2, GRINA, GPR45, ADD1, RAB11FIP3, TAF1C, SNN, GBF1, SAMD14, KMT2D, EXOC7, FAM131B, NCAM1, RAVER1, WDR82, SEPTIN9, CHERP, GAL3ST2, MAPT, SLC25A29, ATP6AP1, TIMP2, UPF1,
OBSCN, MPRIP, INPPL1, PKD1, GPC2, SLC35E2B, MAN1B1, MINK1, ASIC1, BSG, CROCC, CACNG4, TRIO, MMP15, SCRT1, CDH24, ZNF853, AGAP3, SEC16A, SLC32A1, NSMF, SMG5, MLLT6, TUBB2B, PIP5K1C,
SPPL2B, KLC2, CLSTN3, TNK2, CLPTM1, PBX2, SH3BP5L, INA, SYMPK, ARHGEF17, MAP3K10, MYO9B, SRCAP, PPP6R1, DTX3, H1-0, CLCN7, KIFC2, FAM168A, RIPOR1, BASP1, ISY1-RAB43, AL034550.1, DLG4, CPSF1

Transcription factor: ZNF316 (zinc finger protein 316)
